# site of double-strand break (GO:0035861)

Organism: Caenorhabditis elegans
Source: WormEnrichr library GO Cellular Component 2018
Set type: genes annotated to a Gene Ontology cellular component

Genes (10):
- com-1 (DNA endonuclease activator Ctp1 C-terminal domain-containing protein)
- cosa-1 (Cyclin N-terminal domain-containing protein)
- gad-1 (Gastrulation defective protein 1)
- hus-1 (Checkpoint protein)
- mre-11 (Double-strand break repair protein mre-11)
- polh-1 (DNA polymerase eta)
- R02C2.1 (Protein kinase domain-containing protein)
- rad-50 (DNA repair protein rad-50;Zinc-hook domain-containing protein)
- rad-51 (DNA repair protein RAD51 homolog)
- wrn-1 (ATP-dependent helicase wrn-1)
